Disease: NEURODEVELOPMENTAL DISORDER WITH GAIT DISTURBANCE, DYSMORPHIC FACIES, AND BEHAVIORAL ABNORMALITIES, X-LINKED
Species: Rattus norvegicus
Database: Rat Genome Database disease ontology annotations
Description: This disease is an X-linked dominant disorder characterized by global developmental delay with hypotonia, motor delay, impaired intellectual development, and speech and language delay. Affected individuals also have dysmorphic facial features, gastrointestinal issues, and ocular anomalies.
Identifier: DOID:9008698
Synonyms: Hijazi-Reis syndrome; HIJRS; NEDGFAX; X-linked neurodevelopmental disorder with gait disturbance, dysmorphic facies, and behavioral abnormalities
Parent terms: is a Facies; is a Neurodevelopmental Disorders; is a Neurologic Gait Disorders
Evidence codes: ISO sequence orthology

Genes annotated directly (1):
- Tceal1 (transcription elongation factor A like 1): ISO from OMIM; ISO from ClinVar PMID:25741868
